# TLX3

Organism: Homo sapiens
Source: Harmonizome dataset Pathway Commons Protein-Protein Interactions
Set type: interacting protein
Association: protein-protein associations from low-throughput or high-throughput protein-protein interaction data
Measurement: association by data aggregation

T-cell leukemia homeobox 3. RNX (HOX11L2, TLX3) belongs to a family of orphan homeobox genes that encode DNA-binding nuclear transcription factors. Members of the HOX11 gene family are characterized by a threonine-47 replacing cytosine in the highly conserved homeodomain (Dear et al., 1993 [PubMed 8099440]).[supplied by OMIM, Mar 2008] (NCBI Entrez Gene Database, 30012)

Genes (17):
- MEIS1 (Meis homeobox 1)
- SP1 (Sp1 transcription factor)
- HNRNPUL1 (heterogeneous nuclear ribonucleoprotein U like 1)
- ZNF41 (zinc finger protein 41)
- PQBP1 (polyglutamine binding protein 1)
- HOPX (HOP homeobox)
- ETS1 (ETS proto-oncogene 1, transcription factor)
- LMO2 (LIM domain only 2)
- TLE1 (TLE family member 1, transcriptional corepressor)
- IRF9 (interferon regulatory factor 9)
- PPP1CC (protein phosphatase 1 catalytic subunit gamma)
- H2BC11 (H2B clustered histone 11)
- ING4 (inhibitor of growth family member 4)
- TLE2 (TLE family member 2, transcriptional corepressor)
- DENND4A (DENN domain containing 4A)
- GTF2A1L (general transcription factor IIA subunit 1 like)
- SNTA1 (syntrophin alpha 1)

Link: http://www.ncbi.nlm.nih.gov/gene/30012
